Set: Propanoyl-CoA
Species: Homo sapiens
Database: Harmonizome dataset MW Enzyme Metabolite Associations
Link: https://www.kegg.jp/entry/C00100
Set type: metabolite
Association: protein-metabolite associations from low-throughput or high-throughput metabolomics studies
Measurement: association by data aggregation

Genes (13):
ACADS, HADHB, ACSS3, ACSS1, PCCA, ALDH6A1, SCP2, ACAA1, PCCB, ACOX3, DBT, ACAA2, ACSS2
